Gene set: amine metabolic process
Species: Homo sapiens
Database: Harmonizome dataset GO Biological Process Annotations 2023
Description: The chemical reactions and pathways involving any organic compound that is weakly basic in character and contains an amino or a substituted amino group, as carried out by individual cells. Amines are called primary, secondary, or tertiary according to whether one, two, or three carbon atoms are attached to the nitrogen atom. (Gene Ontology, GO_0009308)
Link: http://amigo.geneontology.org/amigo/term/GO_0009308
Set type: biological process
Association: gene-biological process associations from curated gene annotations
Measurement: association by literature curation

Genes (10):
- SULT1A1 (sulfotransferase family 1A member 1)
- SULT1B1 (sulfotransferase family 1B member 1)
- AOC2 (amine oxidase copper containing 2)
- AOC1 (amine oxidase copper containing 1)
- VCAM1 (vascular cell adhesion molecule 1)
- SULT1C2 (sulfotransferase family 1C member 2)
- INMT (indolethylamine N-methyltransferase)
- MAOA (monoamine oxidase A)
- AOC3 (amine oxidase copper containing 3)
- SULT1A2 (sulfotransferase family 1A member 2)
